Organism: Homo sapiens
Source: Enrichr library PFOCR Pathways 2023
Set type: genes read from a pathway figure of a published paper
Resource: https://pfocr.wikipathways.org/

Genes (11):
- LRP6 (LDL receptor related protein 6)
- IRS2 (insulin receptor substrate 2)
- GULP1 (GULP PTB domain containing engulfment adaptor 1)
- APP (amyloid beta precursor protein)
- NSF (N-ethylmaleimide sensitive factor, vesicle fusing ATPase)
- PDK1 (pyruvate dehydrogenase kinase 1)
- NGF (nerve growth factor)
- LRP5 (LDL receptor related protein 5)
- IRS1 (insulin receptor substrate 1)
- SOD1 (superoxide dismutase 1)
- GSK3B (glycogen synthase kinase 3 beta)

Set: PMC7059589 F2
Study: PMC7059589
